# SST+ FAM20A+ Layer 1-3 GABAergic Neuron CL0000617

Organism: Homo sapiens
Source: Enrichr library Azimuth Cell Types 2021
Set type: marker genes of a cell type
Resource: https://azimuth.hubmapconsortium.org/

Genes (10):
- CDH12 (cadherin 12)
- FAM20A (FAM20A golgi associated secretory pathway pseudokinase)
- KIRREL3 (kirre like nephrin family adhesion molecule 3)
- LINGO2 (leucine rich repeat and Ig domain containing 2)
- MCUB (mitochondrial calcium uniporter dominant negative subunit beta)
- NCAM2 (neural cell adhesion molecule 2)
- SOX6 (SRY-box transcription factor 6)
- SST (somatostatin)
- SYTL5 (synaptotagmin like 5)
- TAC1 (tachykinin precursor 1)
